Glomerular Capillary Endothelial cell - Kidney
Homo sapiens, Enrichr library HuBMAP ASCTplusB augmented 2022

Set type: marker genes of a cell type
Resource: https://hubmapconsortium.github.io/ccf-asct-reporter/

Genes (105):
- ACSM2B (acyl-CoA synthetase medium chain family member 2B)
- PKIG (cAMP-dependent protein kinase inhibitor gamma)
- CDH5 (cadherin 5)
- COX7A1 (cytochrome c oxidase subunit 7A1)
- FGD5 (FYVE, RhoGEF and PH domain containing 5)
- CLEC14A (C-type lectin domain containing 14A)
- PLA2R1 (phospholipase A2 receptor 1)
- FAM107A (family with sequence similarity 107 member A)
- REN (renin)
- GIMAP7 (GTPase, IMAP family member 7)
- NOX4 (NADPH oxidase 4)
- RHOJ (ras homolog family member J)
- TMEM213 (transmembrane protein 213)
- GHR (growth hormone receptor)
- TRPM3 (transient receptor potential cation channel subfamily M member 3)
- BSND (barttin CLCNK type accessory subunit beta)
- RUNX1T1 (RUNX1 partner transcriptional co-repressor 1)
- EBF1 (EBF transcription factor 1)
- NOSTRIN (nitric oxide synthase trafficking)
- RAMP3 (receptor activity modifying protein 3)
- GIMAP6 (GTPase, IMAP family member 6)
- BHMT (betaine--homocysteine S-methyltransferase)
- PPP1R16B (protein phosphatase 1 regulatory subunit 16B)
- EHD3 (EH domain containing 3)
- TMEM127 (transmembrane protein 127)
- JAM2 (junctional adhesion molecule 2)
- SULF1 (sulfatase 1)
- TMEM72 (transmembrane protein 72)
- CD34 (CD34 molecule)
- SEMA3G (semaphorin 3G)
- ADGRF5 (adhesion G protein-coupled receptor F5)
- PDE3A (phosphodiesterase 3A)
- GJA5 (gap junction protein alpha 5)
- GNA14 (G protein subunit alpha 14)
- GJA4 (gap junction protein alpha 4)
- MEF2C (myocyte enhancer factor 2C)
- CLEC1A (C-type lectin domain family 1 member A)
- SELP (selectin P)
- KNG1 (kininogen 1)
- ECSCR (endothelial cell surface expressed chemotaxis and apoptosis regulator)
- FRY (FRY microtubule binding protein)
- GIPC2 (GIPC PDZ domain containing family member 2)
- THSD7A (thrombospondin type 1 domain containing 7A)
- SEC14L1 (SEC14 like lipid binding 1)
- PDE4D (phosphodiesterase 4D)
- MYCT1 (MYC target 1)
- EMCN (endomucin)
- PBX1 (PBX homeobox 1)
- GIMAP8 (GTPase, IMAP family member 8)
- PECAM1 (platelet and endothelial cell adhesion molecule 1)
- ITGA8 (integrin subunit alpha 8)
- PLVAP (plasmalemma vesicle associated protein)
- ASPA (aspartoacylase)
- A2M (alpha-2-macroglobulin)
- CMKLR1 (chemerin chemokine-like receptor 1)
- PODXL (podocalyxin like)
- DNASE1L3 (deoxyribonuclease 1L3)
- SUCNR1 (succinate receptor 1)
- PDE7B (phosphodiesterase 7B)
- DCN (decorin)
- SLC13A1 (solute carrier family 13 member 1)
- HNF4A (hepatocyte nuclear factor 4 alpha)
- TMEM52B (transmembrane protein 52B)
- ECM2 (extracellular matrix protein 2)
- MGP (matrix Gla protein)
- C7 (complement C7)
- FLT1 (fms related receptor tyrosine kinase 1)
- ADH1B (alcohol dehydrogenase 1B (class I), beta polypeptide)
- PCDH12 (protocadherin 12)
- THY1 (Thy-1 cell surface antigen)
- ROBO4 (roundabout guidance receptor 4)
- ERG (ETS transcription factor ERG)
- CD93 (CD93 molecule)
- APLNR (apelin receptor)
- ERP27 (endoplasmic reticulum protein 27)
- ARHGEF15 (Rho guanine nucleotide exchange factor 15)
- RERGL (RERG like)
- EXOC3L2 (exocyst complex component 3 like 2)
- FGF1 (fibroblast growth factor 1)
- LDB2 (LIM domain binding 2)
- TEK (TEK receptor tyrosine kinase)
- CALCRL (calcitonin receptor like receptor)
- SPARCL1 (SPARC like 1)
- RAPGEF4 (Rap guanine nucleotide exchange factor 4)
- HECW2 (HECT, C2 and WW domain containing E3 ubiquitin protein ligase 2)
- TMEM204 (transmembrane protein 204)
- LYVE1 (lymphatic vessel endothelial hyaluronan receptor 1)
- NPR3 (natriuretic peptide receptor 3)
- CUBN (cubilin)
- PLAT (plasminogen activator, tissue type)
- KDR (kinase insert domain receptor)
- SHE (Src homology 2 domain containing E)
- GIMAP4 (GTPase, IMAP family member 4)
- ENPP6 (ectonucleotide pyrophosphatase/phosphodiesterase 6)
- CRHBP (corticotropin releasing hormone binding protein)
- CMAHP (cytidine monophospho-N-acetylneuraminic acid hydroxylase, pseudogene)
- IRAG1 (inositol 1,4,5-triphosphate receptor associated 1)
- TIE1 (tyrosine kinase with immunoglobulin like and EGF like domains 1)
- TCF4 (transcription factor 4)
- SH3BP5 (SH3 domain binding protein 5)
- ACSM2A (acyl-CoA synthetase medium chain family member 2A)
- SYNPO2 (synaptopodin 2)
- SERPINB6 (serpin family B member 6)
- RNASE1 (ribonuclease A family member 1, pancreatic)
- ITGA9 (integrin subunit alpha 9)
